Organism: Homo sapiens
Source: miEAA, NPInter mature

microRNAs (22):
- hsa-miR-1182
- hsa-miR-1205
- hsa-miR-185-3p
- hsa-miR-193a-3p
- hsa-miR-2117
- hsa-miR-3155a
- hsa-miR-3184-5p
- hsa-miR-320a-3p
- hsa-miR-320b
- hsa-miR-320c
- hsa-miR-320d
- hsa-miR-324-3p
- hsa-miR-380-3p
- hsa-miR-423-3p
- hsa-miR-4293
- hsa-miR-432-3p
- hsa-miR-4326
- hsa-miR-484
- hsa-miR-563
- hsa-miR-615-3p
- hsa-miR-760
- hsa-miR-762

microRNA set: RASAL3
